Transcription factor: CEBPG (CCAAT enhancer binding protein gamma)
Species: Homo sapiens
Database: ChEA3 tissue library, innate immunity
Content: genes co-expressed with the factor in samples of this tissue

Co-expressed genes (300):
SULT4A1, CADPS, NAP1L2, SNAP91, MAP9, KIAA0408, PHF21B, LSM14A, FAM171A1, NAPB, CASK, HTATSF1, HMGN1, DIRAS1, ARMCX3, SNAP25, ATAD1, MARK1, ENO2, HSDL1, NUDT11, DZIP1, KIF5C, CXADR, FEZ1,
TCEAL7, NOL4, TCAF1, BEX1, KLC1, YES1, ZNF536, ELAVL2, KIF3A, RBFOX2, FSTL5, NTM, PPFIA2, UCHL1, CFDP1, TCEAL5, KIF21A, MAGEF1, RALYL, SOX11, B3GALNT1, MTURN, RGMB, RCN2, PFN2,
FRRS1L, MRFAP1L1, NCAN, CD24, ZNF711, GPRASP1, CASTOR3P, HABP4, MAP1B, CRMP1, SYT4, CPE, CTNNA2, RNF182, GRIA2, MORN4, PEG3, MAP2, NAP1L3, IRX2, REEP1, NPAS3, EPB41L4B, FGF11, ABI2,
BEX3, CNTN1, TUSC3, TAC1, CDK5R1, NDRG4, RP3-403A15.5, NMNAT2, MBOAT2, SPTBN1, NLGN4X, INA, ARFGEF3, PROM1, TSPYL4, NALF1, TRIM9, OGA, PDZRN3, PAX3, KAZN, SMARCA1, GPRASP2, PAFAH1B1, PTPRD,
POU4F1, SEMA6A, NOVA1, CLIP3, PPP1R3C, RUFY3, TTC3, KIF5A, ZFYVE9, CDH2, NCAM2, CASD1, NGRN, CTNND2, DLG2, STMN2, PNMA2, MAPK10, POU3F3, KIF26B, SHC3, SCD5, RP11-382A20.3, GNG2, TCEAL2,
AGAP1, NREP, FNBP1L, GPM6B, DLG3, MYH10, TRPC1, SGCB, PAK3, UNC13A, PARD3, MSL1, SOBP, LRRC7, CDC42BPA, SCHIP1, PNMA8A, GRIN2B, ELAVL4, EBF3, GRIA4, DPP10, OLFM1, SCG2, NRXN1,
TMEM35A, RCOR2, PKIA, RUNX1T1, TMEM178B, CPLX2, FAM184A, TUBB2B, TMEM14A, DPYSL3, PCDH7, NRG3, USP22, DDAH1, DPYSL4, FBXO11, CHL1, ZIC1, NSG2, ADCY5, DYNC1LI2, ADCYAP1, DCLK1, SDK1, TCEAL4,
LMTK3, TRIB2, MID1, SLC17A6, TMEFF1, TMEFF2, PJA1, ADGRB3, PREPL, SCAMP1, DENND2A, APLP1, VANGL2, MYO5B, MAGED4B, BEX2, MAP6, CNR1, IGDCC4, DNER, KCNQ2, RP11-114H7.1, CNTN4, SORBS1, RP11-618P17.4,
WNK3, ARHGEF25, CCDC184, DZIP3, PPFIA3, NHLH2, PGAP4, ATRX, NYAP1, SLC35F1, RSF1, TUB, IRS1, GOLGA2P10, GNAO1, ANK2, SV2A, YWHAE, HNRNPDL, MDGA2, ABCB6, KIAA1549, MLLT11, CACHD1, ZIC2,
MYEF2, RAB6B, ROBO2, DCX, NCBP2, PCDH10, FHL1, NUDT3, IL17D, RBFOX1, PCP4L1, NUDT10, CAMTA1, CNTNAP2, CBX1, PSD2, SYT1, NAP1L1, FAM171B, PURG, MCF2L, DAB1, RAB3C, ATCAY, LRCH2,
EBF2, SLAIN1, DBN1, ASXL3, NR2F2, BNIP3, STMN4, SYT11, PTPN11, ATP1A3, GPM6A, RCN1, CHD5, SERTAD4, PCDH17, JAM3, GRIA3, TMSB15A, NADK2, FMN2, NINL, DCLK2, GPR161, NRCAM, SGCE,
NOS1AP, ODAD4, SLC25A4, MAGI1, SCN2A, SCRN1, MYT1L, EN1, ELAVL3, LRRN1, CBY1, SCN3B, ALKBH5, NFIB, NDFIP1, PRR36, NCKAP1, TMEM132C, RGS8, CNN3, NXPH4, KLHL1, WASF3, SCG3, CERS1
